# Antibody-secreting cell, Bone marrow

Organism: Mus musculus
Source: CellMarker 2.0
Tissue: Bone marrow
Condition: normal

Marker genes (4):
- Entpd1 (ectonucleoside triphosphate diphosphohydrolase 1): experiment (PMID 35464469)
- Il6st (interleukin 6 signal transducer): reported as CD130; experiment (PMID 35464469)
- Epcam (epithelial cell adhesion molecule): reported as CD326; experiment (PMID 35464469)
- Cd81 (CD81 antigen): experiment (PMID 35464469)

Cell Ontology: CL:0000946
Papers: CD39 and CD326 Are Bona Fide Markers of Murine and Human Plasma Cells and Identify a Bone Marrow Specific Plasma Cell Subpopulation in Lupus. Frontiers in immunology 2022 (PMID 35464469)
